Organism: Homo sapiens
Source: miEAA, NPInter mature

microRNAs (58):
- hsa-miR-10b-3p
- hsa-miR-1193
- hsa-miR-1246
- hsa-miR-1264
- hsa-miR-141-3p
- hsa-miR-15b-3p
- hsa-miR-195-3p
- hsa-miR-19a-3p
- hsa-miR-19b-1-5p
- hsa-miR-200a-3p
- hsa-miR-200b-3p
- hsa-miR-203a-3p
- hsa-miR-218-1-3p
- hsa-miR-224-3p
- hsa-miR-2276-3p
- hsa-miR-302a-3p
- hsa-miR-302b-3p
- hsa-miR-302c-3p
- hsa-miR-302d-3p
- hsa-miR-302e
- hsa-miR-3156-5p
- hsa-miR-320a-3p
- hsa-miR-320b
- hsa-miR-320c
- hsa-miR-320d
- hsa-miR-323b-3p
- hsa-miR-340-3p
- hsa-miR-369-3p
- hsa-miR-372-3p
- hsa-miR-373-3p
- hsa-miR-424-3p
- hsa-miR-4269
- hsa-miR-4429
- hsa-miR-489-3p
- hsa-miR-490-3p
- hsa-miR-499a-3p
- hsa-miR-509-3p
- hsa-miR-513a-3p
- hsa-miR-518c-3p
- hsa-miR-518f-3p
- hsa-miR-520a-3p
- hsa-miR-520b-3p
- hsa-miR-520c-3p
- hsa-miR-520d-3p
- hsa-miR-520e-3p
- hsa-miR-522-3p
- hsa-miR-545-3p
- hsa-miR-548l
- hsa-miR-548u
- hsa-miR-556-3p
- hsa-miR-589-3p
- hsa-miR-590-3p
- hsa-miR-593-3p
- hsa-miR-603
- hsa-miR-767-3p
- hsa-miR-889-3p
- hsa-miR-93-3p
- hsa-miR-944

microRNA set: GDAP1
